Organism: Canis lupus familiaris
Source: Gene Ontology annotations
Aspect: molecular function
Evidence codes: IEA electronic annotation

Genes annotated directly (1):
- PDPK1: enables, IEA

GO term: 3-phosphoinositide-dependent protein kinase activity
Phosphatidylinositol-3-phosphate-dependent catalysis of the reaction: ATP + a protein = ADP + a phosphoprotein.
Identifier: GO:0004676
Synonyms: phosphatidylinositol-3-phosphate protein kinase activity
Parent terms: is a protein serine/threonine kinase activity
